Set: positive regulation of TOR signaling (GO:0032008)
Species: Caenorhabditis elegans
Database: WormEnrichr library Coexpression Predicted GO Biological Process 2018
Set type: genes predicted for the term from their co-expression with genes already linked to it

Genes (182):
cyb-2.2 vps-29 bath-41 F29A7.6 cpna-3 popl-4 memb-2 lin-37 spr-2 fem-2 vps-2 pen-2 taf-10 cpf-2 gld-3 rsp-6 tbp-1 tsp-12 prps-1 mvb-12 djr-1.1 isy-1 cyy-1 snrp-3 Y57E12AL.6
pbs-1 dlc-1 lsm-5 ran-4 rnh-2 syx-4 E02H4.6 szy-2 npp-19 pbs-7 thk-1 rad-23 rpn-7 memb-1 tdp-1 ykt-6 srdf-2.1 rei-1 pal-1 sut-6 T19H12.2 tbg-1 pos-1 fem-3 rpt-4
kbp-1 cfim-1 rbx-1 skr-2 ZK973.9 otub-1 dscc-1 fndc-1 ari-1.4 lin-53 ced-2 rsp-4 bud-31 mei-1 cyb-1 air-1 hsb-1 psf-2 taf-6.1 let-49 smo-1 pdr-1 rfc-3 rnr-2 blos-4
psf-1 snr-5 lsm-6 ung-1 ufd-1 pmlr-1 evl-18 pcn-1 F49C12.11 tdpt-1 dhfr-1 bath-42 R02D3.8 rpb-9 htp-2 let-70 ccnk-1 cup-2 npp-18 ZK632.12 bub-3 pbs-2 dsbn-1 taf-13 pie-1
C55B6.1 cpsf-4 rsp-5 rad-51 dad-1 dpy-30 mog-2 arv-1 ssup-72 lsm-4 cdk-1 smg-4 pqbp-1.1 lmtr-2 Y49F6B.9 Y57G11C.33 rpb-7 F35H10.5 cyn-10 lab-1 lin-52 pbs-5 rpa-2 mdf-2 cyb-2.1
mxl-2 mig-5 kbp-2 dvc-1 sucl-2 C47G2.3 apc-11 mis-12 aos-1 lin-54 F44B9.8 csc-1 B0336.13 exo-3 cdd-2 act-2 sftb-6 gtf-2H2C nasp-2 cks-1 ensa-1 tipn-1 snr-6 ubc-9 emr-1
sur-6 agt-1 F52B5.2 dhhc-3 tmed-1 pas-6 ari-1.2 pbs-4 crn-1 pigv-1 mel-26 his-74 ubc-7 ubc-18 csn-5 F56F11.4 spcs-2 T13F2.2 rbm-22 rpt-5 leo-1 nfyc-1 mxl-1 rnp-4 inx-22
dxbp-1 rnp-5 nxt-1 lsm-1 zipt-2.4 ran-1 mrg-1
